Nktr
Mus musculus, miEAA, miRTarBase mature

microRNAs (2):
mmu-miR-181a-5p, mmu-miR-340-5p
